Factor: CNOT3 (CCR4-NOT transcription complex subunit 3) (part 5 of 8)
Species: Homo sapiens
Database: GTRD 20.06
Method: at least one ChIP-seq meta-cluster of the factor in the promoter, -1000 to +100 bp from the transcription start site

Bound genes, continued:
FOXI2, FOXI3, FOXJ1, FOXJ2, FOXJ3, FOXK1, FOXK2, FOXL1, FOXL2, FOXL2NB, FOXM1, FOXN1, FOXN2, FOXN3, FOXN3-AS1, FOXN3P1, FOXN4, FOXO1, FOXO1B, FOXO3, FOXO3B, FOXP1, FOXP2, FOXP4, FOXP4-AS1,
FOXQ1, FOXR1, FOXRED1, FOXRED2, FP565171.1, FPGS, FPGT, FPGT-TNNI3K, FRA10AC1, FRAS1, FRAT1, FRAT2, FREM2, FREM3, FREY1, FRG1, FRG1-DT, FRG1BP, FRG1CP, FRG1FP, FRG1HP, FRG1JP, FRMD1, FRMD3, FRMD3-AS1,
FRMD4A, FRMD4B, FRMD5, FRMD6, FRMD6-AS1, FRMD8, FRMPD1, FRMPD4, FRRS1L, FRS2, FRS3, FRY, FRZB, FSAF1, FSCN1, FSCN2, FSD1, FSD1L, FSIP1, FSIP2, FST, FSTL1, FSTL3, FSTL4, FTCD,
FTCD-AS1, FTCDNL1, FTH1, FTH1P10, FTH1P22, FTH1P29, FTH1P6, FTHL17, FTHL18P, FTL, FTMT, FTO, FTSJ1, FTSJ3, FUBP1, FUBP3, FUCA1, FUCA2, FUNDC2, FUOM, FURIN, FUS, FUT4, FUT6, FUT8,
FUT9, FUZ, FXN, FXR1, FXR2, FXYD1, FXYD2, FXYD3, FXYD4, FXYD5, FXYD6, FXYD6-AS1, FXYD6-FXYD2, FXYD7, FYB2, FYCO1, FYN, FYRD1, FYTTD1, FZD1, FZD3, FZD4, FZD4-DT, FZD5, FZD6,
FZD7, FZD8, FZD9, FZR1, G0S2, G2E3, G3BP1, G3BP2, G6PC3, G6PD, GAA, GAB1, GAB2, GAB3, GAB4, GABARAP, GABARAPL1, GABARAPL2, GABARAPL3, GABBR1, GABBR2, GABPA, GABPB1, GABPB2, GABRA1,
GABRA2, GABRA4, GABRA5, GABRA6, GABRB1, GABRB2, GABRB3, GABRD, GABRE, GABRG3, GABRQ, GAD1, GAD2, GADD45A, GADD45B, GADD45G, GADD45GIP1, GADL1, GAK, GAL, GAL3ST1, GAL3ST2, GAL3ST3, GALC, GALE,
GALK1, GALK2, GALNS, GALNT1, GALNT10, GALNT11, GALNT12, GALNT13, GALNT14, GALNT16, GALNT17, GALNT18, GALNT2, GALNT3, GALNT4, GALNT6, GALNT7, GALNT7-DT, GALNT8, GALNT9, GALNTL6, GALR1, GALR2, GALT, GAMT,
GAN, GANAB, GAPDH, GAPVD1, GAR1, GAR1-DT, GAREM1, GAREM2, GARIN5A, GARIN5B, GARNL3, GARRE1, GARS1, GART, GAS1, GAS2, GAS2L1, GAS2L1P2, GAS2L2, GAS2L3, GAS5, GAS6, GAS6-DT, GAS7, GASK1A,
GASK1B, GASK1B-AS1, GATA2, GATA3, GATA3-AS1, GATA4, GATA5, GATA6, GATA6-AS1, GATAD2A, GATAD2B, GATB, GATC, GATD1, GATD1-DT, GATM, GBA1, GBA1LP, GBA2, GBF1, GBGT1, GBP5, GBX1, GBX2, GBX2-AS1,
GCA, GCAT, GCATP1, GCAWKR, GCC1, GCC2, GCC2-AS1, GCDH, GCFC2, GCGR, GCH1, GCHFR, GCK, GCLC, GCLM, GCN1, GCNA, GCNT1, GCNT2, GCOM1, GCSAML, GCSH, GCSHP2, GCSIR, GDA,
GDAP1, GDAP1L1, GDAP2, GDE1, GDF1, GDF10, GDF11, GDF15, GDF5, GDF6, GDF7, GDF9, GDI1, GDI2, GDNF, GDPD1, GDPD3, GDPD4, GDPD5, GDPGP1, GEM, GEMIN2, GEMIN4, GEMIN5, GEMIN6,
GEMIN7, GEMIN8, GEN1, GET1, GET4, GFAP, GFER, GFI1, GFI1B, GFM1, GFM2, GFOD1, GFOD2, GFOD3P, GFPT1, GFPT2, GFRA1, GFRA2, GFUS, GFY, GGA1, GGA2, GGA3, GGACT, GGCT,
GGCTP1, GGCX, GGH, GGN, GGNBP2, GGPS1, GGT1, GGT5, GGT6, GGT7, GGTA1, GHDC, GHR, GHRHR, GHSR, GID4, GID8, GIGYF1, GIGYF2, GIMAP5, GIMAP7, GINM1, GINS1, GINS2, GINS3,
GINS4, GIPC1, GIPC2, GIPC3, GIPR, GIT1, GIT2, GJA3, GJA4, GJB1, GJB2, GJB3, GJB6, GJC1, GJC2, GJC3, GJD2, GJD2-DT, GJD3, GJD4-AS1, GK, GK2, GK3, GK5, GKAP1,
GLB1, GLB1L, GLB1L2, GLCCI1, GLCE, GLDC, GLDN, GLE1, GLG1, GLI1, GLI2, GLI3, GLI4, GLIPR1L1, GLIPR1L2, GLIPR2, GLIS1, GLIS2, GLIS3, GLMN, GLMP, GLO1, GLOD4, GLOD5, GLP1R,
GLRA3, GLRB, GLRX2, GLRX3, GLRX5, GLS, GLS2, GLT1D1, GLT8D1, GLT8D2, GLTC1, GLTP, GLUD1, GLUD1P2, GLUD1P3, GLUD2, GLUL, GLYATL1, GLYCTK, GLYR1, GM2A, GMCL1, GMCL2, GMDS, GMDS-DT,
GMEB1, GMEB2, GMFB, GMFG, GMIP, GML, GMNC, GMNN, GMPPA, GMPPB, GMPR, GMPS, GNA11, GNA12, GNA13, GNA14, GNA15, GNAI1, GNAI2, GNAL, GNAO1, GNAO1-DT, GNAQ, GNAS, GNAS-AS1,
GNAT1, GNAT2, GNAZ, GNB1, GNB1-DT, GNB1L, GNB2, GNB3, GNB4, GNB5, GNE, GNG10, GNG12, GNG2, GNG4, GNG5, GNG5B, GNG7, GNGT2, GNL1, GNL2, GNL3, GNL3L, GNLY, GNMT,
GNPAT, GNPDA1, GNPDA2, GNPNAT1, GNPTAB, GNPTG, GNRHR2, GNS, GOLGA1, GOLGA2, GOLGA2P5, GOLGA2P9, GOLGA3, GOLGA4, GOLGA5, GOLGA6L7, GOLGA7, GOLGA7B, GOLGA7B-DT, GOLGA8A, GOLGA8B, GOLGB1, GOLIM4, GOLM1, GOLM2,
GOLPH3, GOLT1A, GOLT1B, GON4L, GON7, GOPC, GORAB, GORAB-AS1, GORASP1, GORASP2, GOSR1, GOSR2, GOT1, GOT1-DT, GOT2, GOT2P3, GP6, GPAA1, GPALPP1, GPAM, GPANK1, GPAT3, GPAT4, GPATCH1, GPATCH11,
GPATCH2L, GPATCH8, GPBP1, GPBP1L1, GPC1, GPC1-AS1, GPC2, GPC3, GPC4, GPC5, GPCPD1, GPD1, GPD1L, GPD2, GPER1, GPHN, GPHRA, GPHRB, GPI, GPIHBP1, GPLD1, GPM6A, GPM6B, GPN1, GPN2,
GPN3, GPR107, GPR108, GPR12, GPR132, GPR135, GPR137, GPR137B, GPR137C, GPR139, GPR143, GPR146, GPR153, GPR155, GPR156, GPR157, GPR158, GPR158-AS1, GPR160, GPR161, GPR162, GPR17, GPR173, GPR176, GPR176-DT,
GPR180, GPR19, GPR199P, GPR26, GPR27, GPR3, GPR35, GPR37, GPR37L1, GPR39, GPR4, GPR50-AS1, GPR6, GPR63, GPR68, GPR75, GPR75-ASB3, GPR78, GPR83, GPR85, GPR89P, GPRASP1, GPRASP2, GPRASP3, GPRC5A,
GPRC5B, GPRC5C, GPRC5D-AS1, GPRIN1, GPRIN2, GPRIN3, GPS1, GPS2, GPS2P1, GPS2P2, GPSM1, GPSM2, GPSM3, GPT2, GPX1, GPX3, GPX4, GRAMD1A, GRAMD1B, GRAMD1C, GRAMD2A, GRAMD2B, GRAMD4, GRB10, GRB14,
GRB2, GRB7, GREB1, GREB1L, GREB1L-DT, GREM1, GREM1-AS1, GREM2, GRHL1, GRHL2, GRHL2-DT, GRHL3, GRHPR, GRIA2, GRIA4, GRID1, GRID2, GRID2IP, GRIFIN, GRIK1, GRIK3, GRIK4, GRIK5, GRIN1, GRIN2A,
GRIN2B, GRIN2C, GRIN2D, GRIN3B, GRINA, GRIP2, GRIPAP1, GRK1, GRK2, GRK3, GRK3-AS1, GRK4, GRK5, GRK6, GRM1, GRM2, GRM3, GRM4, GRM5, GRM5P1, GRM6, GRM7, GRM8, GRN, GRP,
GRPEL1, GRPEL2, GRSF1, GRTP1, GRTP1-AS1, GRWD1, GS1-24F4.2, GSAP, GSC2, GSDMA, GSDMD, GSDME, GSE1, GSE1-AS1, GSEC, GSG1L, GSK3A, GSK3B, GSK3B-DT, GSKIP, GSN, GSPT1, GSPT2, GSR, GSS,
GSTA4, GSTCD, GSTK1, GSTM2, GSTM3, GSTM4, GSTM5, GSTO1, GSTO2, GSTP1, GSTZ1, GSX1, GSX2, GTF2A1, GTF2A1-AS1, GTF2A2, GTF2B, GTF2E1, GTF2E2, GTF2F1, GTF2H1, GTF2H2C, GTF2H3, GTF2H4, GTF2H5,
GTF2I, GTF2IP1, GTF2IP12, GTF2IP4, GTF2IRD1, GTF2IRD1P1, GTF2IRD2B, GTF3A, GTF3C1, GTF3C2, GTF3C2-AS2, GTF3C3, GTF3C4, GTF3C5, GTF3C6, GTPBP1, GTPBP2, GTPBP3, GTPBP4, GTPBP6, GTPBP8, GTSE1, GTSE1-DT, GUCA2A, GUCA2B,
GUCD1, GUCY1A2, GUCY1B1, GUCY2D, GUK1, GULP1, GUSB, GUSBP1, GUSBP11, GUSBP12, GUSBP2, GUSBP5, GVQW3, GXYLT1, GXYLT1P5, GXYLT1P6, GXYLT1P7, GXYLT2, GYG1, GYG1P1, GYG2, GYG2P1, GYPC, GYS1, GZF1,
GZMM, H1-0, H1-1, H1-10, H1-2, H1-4, H1-5, H1-8, H1-9P, H2AC10P, H2AC12, H2AC13, H2AC14, H2AC15, H2AC16, H2AC17, H2AC20, H2AC21, H2AC25, H2AC2P, H2AC4, H2AC6, H2AC7, H2AJ, H2AX,
H2AZ1, H2AZ2, H2AZ2-DT, H2BC10, H2BC11, H2BC12, H2BC15, H2BC17, H2BC21, H2BC26, H2BC2P, H2BC4, H2BC6, H2BC7, H2BC8, H2BW2, H3-3A, H3-3B, H3-5, H3C1, H3C11, H3C12, H3C4, H3C6, H3C7,
H3C8, H3C9P, H3P17, H3P20, H3P36, H3P4, H3P43, H3Y1, H4C16, H4C6, H6PD, HAAO, HABP4, HACD1, HACD2, HACD3, HACD4, HACE1, HACL1, HACL2, HADH, HADHA, HADHB, HAGH, HAGHL,
HAGLR, HAL, HAMP, HAND2, HAND2-AS1, HAP1, HAPLN1, HAPLN2, HAPLN4, HAPSTR1, HAPSTR2, HAR1B, HARBI1, HARS1, HARS2, HAS1, HAS2, HAS2-AS1, HAS3, HASPIN, HAT1, HAUS1, HAUS2, HAUS3, HAUS4,
HAUS5, HAUS5-DT, HAUS6, HAUS6P1, HAUS7, HAUS8, HAX1, HBA1, HBEGF, HBM, HBP1, HBS1L, HCCS, HCCS-DT, HCFC1, HCFC1R1, HCFC2, HCG18, HCG25, HCG27, HCG4P8, HCG9, HCN1, HCN2, HCN3,
HCP5, HCRTR1, HDAC1, HDAC10, HDAC11, HDAC11-AS1, HDAC2, HDAC3, HDAC4, HDAC4-AS1, HDAC5, HDAC6, HDAC7, HDAC9, HDDC3, HDGF, HDGFL1, HDGFL2, HDGFL3, HDHD2, HDHD3, HDHD5, HDHD5-AS1, HDIP1, HDLBP,
HEATR3, HEATR4, HEATR5A, HEATR5A-DT, HEATR5B, HEBP1, HEBP2, HECA, HECTD1, HECTD2, HECTD3, HECTD4, HECW1, HECW2, HEG1, HEIH, HELB, HELLS, HELT, HELZ, HELZ2, HEMK1, HEMK2, HENMT1, HEPACAM,
HERC1, HERC2, HERC2P2, HERC3, HERC4, HERC5, HERC6, HERPUD1, HERPUD2, HERPUD2-AS1, HES1, HES2, HES4, HES6, HEXA, HEXA-AS1, HEXB, HEXD, HEXIM1, HEXIM2, HEXIM2-AS2, HEY1, HEY2, HEY2-AS1, HEYL,
HFE, HGH1, HGS, HGSNAT, HHAT, HHATL, HHATL-AS1, HHEX, HHIP, HHIP-AS1, HHIPL1, HIBADH, HIBCH, HIC1, HID1, HIF1A, HIF1A-AS3, HIF1AN, HIF3A, HIGD1A, HIGD2A, HIKESHI, HILPDA, HILPDA-AS1, HINFP,
HINT1, HINT2, HINT3, HIP1, HIP1R, HIPK1, HIPK1-AS1, HIPK2, HIPK3, HIRA, HIRIP3, HIST1H3B, HIST1H3C, HIVEP1, HIVEP2, HJURP, HK1, HK2, HK2-DT, HK3, HLA-B, HLA-C, HLA-DMA, HLA-DPA1, HLA-DPB1,
HLA-DRB6, HLA-F, HLA-F-AS1, HLA-H, HLCS, HLCS-AS1, HLF, HLTF, HLTF-AS1, HLX, HLX-AS1, HM13, HM13-AS1, HMBOX1, HMBS, HMCES, HMCN1, HMCN2, HMG20A, HMG20B, HMGA1, HMGA2, HMGB1, HMGB2, HMGB3,
HMGB3P22, HMGB3P6, HMGCL, HMGCLL1, HMGCR, HMGCS1, HMGN1, HMGN1P32, HMGN1P33, HMGN1P9, HMGN2, HMGN2P22, HMGN3, HMGN4, HMGXB3, HMGXB4, HMMR, HMOX1, HMOX2, HMSD, HMX1, HMX2, HMX3, HNF1A, HNF1A-AS1,
HNF4A, HNF4G, HNRNPA0, HNRNPA1, HNRNPA2B1, HNRNPA3, HNRNPAB, HNRNPC, HNRNPD, HNRNPDL, HNRNPF, HNRNPH1, HNRNPH3, HNRNPK, HNRNPKP3, HNRNPL, HNRNPLL, HNRNPM, HNRNPR, HNRNPU, HNRNPUL1, HOGA1, HOMER1, HOMER2, HOMER3,
HOMEZ, HOOK1, HOOK2, HOOK3, HOPX, HORMAD1, HORMAD2, HOTAIR, HOTAIRM1, HOXA-AS3, HOXA1, HOXA10, HOXA10-HOXA9, HOXA11, HOXA11-AS, HOXA13, HOXA3, HOXA4, HOXA5, HOXA6, HOXA7, HOXA9, HOXB-AS1, HOXB-AS3, HOXB-AS4,
HOXB1, HOXB2, HOXB3, HOXB5, HOXB6, HOXB7, HOXB8, HOXB9, HOXC-AS1, HOXC-AS2, HOXC10, HOXC13-AS, HOXC4, HOXC6, HOXC8, HOXC9, HOXD1, HOXD10, HOXD11, HOXD12, HOXD13, HOXD3, HOXD8, HOXD9, HP1BP3,
HPCA, HPCAL1, HPCAL4, HPD, HPDL, HPF1, HPGD, HPN, HPN-AS1, HPRT1, HPS1, HPS3, HPS4, HPS5, HPSE, HR, HRAS, HRC, HRH1, HRH3, HRK, HROB, HS1BP3, HS2ST1, HS3ST1,
HS3ST2, HS3ST3A1, HS3ST3B1, HS3ST4, HS3ST5, HS3ST6, HS6ST1, HS6ST3, HSBP1, HSBP1L1, HSCB, HSD11B1-AS1, HSD11B1L, HSD11B2, HSD17B1, HSD17B1-AS1, HSD17B10, HSD17B12, HSD17B14, HSD17B4, HSD17B6, HSD17B8, HSD3B7, HSD52, HSDL1,
HSDL2, HSF1, HSF2, HSF2BP, HSF4, HSF5, HSP90AA1, HSP90AB1, HSP90B1, HSPA12A, HSPA12A-AS1, HSPA12B, HSPA13, HSPA14, HSPA1A, HSPA1L, HSPA2, HSPA2-AS1, HSPA4, HSPA4L, HSPA5-DT, HSPA5P1, HSPA6, HSPA8, HSPA9,
HSPB1, HSPB2-C11orf52, HSPB6, HSPB7, HSPB8, HSPB9, HSPBAP1, HSPBP1, HSPD1, HSPE1, HSPE1-MOB4, HSPE1P22, HSPG2, HSPH1, HTATIP2, HTATSF1, HTD2, HTR1B, HTR3A, HTR4, HTR5A, HTR5A-AS1, HTR5BP, HTR6, HTR7,
HTR7P1, HTRA1, HTRA2, HTRA3, HTRA4, HTT, HTT-AS, HUNK, HUS1, HUS1B, HUWE1, HVCN1, HYAL1, HYAL2, HYAL3, HYCC2, HYDIN, HYI, HYI-AS1, HYKK, HYLS1, HYMAI, HYOU1, HYPK, IAH1,
IARS1, IBA57, IBA57-DT, IBTK, ICA1, ICA1L, ICAM1, ICAM3, ICAM4-AS1, ICAM5, ICE1, ICE2, ICMT, ICMT-DT, ID1, ID2, ID2-AS1, ID3, ID4, IDE, IDH1, IDH1-AS1, IDH2, IDH3A, IDH3G,
IDI1, IDI2-AS1, IDNK, IDS, IDUA, IER2, IER5, IER5L, IFFO1, IFFO2, IFI27, IFI27L1, IFI27L2, IFI30, IFIH1, IFIT5, IFITM10, IFITM3, IFITM3P2, IFITM5, IFNAR1, IFNAR2, IFNGR1, IFNGR2, IFNL4P1,
IFNLR1, IFRD1, IFRD2, IFT122, IFT140, IFT172, IFT20, IFT22, IFT25, IFT27, IFT38, IFT43, IFT46, IFT52, IFT54, IFT57, IFT70A, IFT70B, IFT74, IFT74-AS1, IFT80, IFT81, IFT88, IGBP1, IGBP1C,
IGDCC3, IGDCC4, IGF1R, IGF2, IGF2-AS, IGF2BP1, IGF2BP2, IGF2BP2-AS1, IGF2BP3, IGF2R, IGFALS, IGFBP1, IGFBP2, IGFBP3, IGFBP4, IGFBP5, IGFBP6, IGFBP7, IGFBP7-AS1, IGFBPL1, IGFL4, IGFLR1, IGHD1-14, IGHD1-20, IGHD3-3,
IGHD6-25, IGHD7-27, IGHEP2, IGHJ1, IGHJ1P, IGHJ2, IGHJ2P, IGHJ3, IGHJ4, IGHJ5, IGHMBP2, IGKV2D-18, IGLL1, IGLV11-55, IGSF11, IGSF22, IGSF3, IGSF8, IGSF9, IGSF9B, IHH, IHO1, IK, IKBIP, IKBKB,
IKBKB-DT, IKBKE, IKBKG, IKZF1, IKZF2, IKZF3, IKZF4, IKZF5, IL10RA, IL10RB, IL11, IL11RA, IL12A, IL12A-AS1, IL12B, IL12RB1, IL12RB2, IL13, IL13RA1, IL15, IL15RA, IL16, IL17B, IL17C, IL17D,
IL17RA, IL17RB, IL17RC, IL17RD, IL17RE, IL17REL, IL18R1, IL1R1, IL1RAP, IL20RA, IL21R, IL27RA, IL2RB, IL34, IL36R, IL40, IL4I1, IL4R, IL5, IL5RA, IL6, IL6-AS1, IL6R, IL6RP1, IL6ST,
IL6ST-DT, ILDR1, ILDR2, ILF3, ILF3-DT, ILK, ILKAP, ILRUN, ILRUN-AS1, IMMP1L, IMMP2L, IMMT, IMP3, IMP4, IMPA1, IMPA2, IMPACT, IMPDH1, IMPDH1P10, IMPDH2, IMPG1, INAFM1, INAVA, INCA1, INCENP,
ING1, ING2, ING2-DT, ING3, ING5, INGX, INHBA, INHBB, INIP, INKA1, INKA2, INKA2-AS1, INMT, INMT-MINDY4, INO80, INO80B, INO80B-WBP1, INO80C, INO80E, INPP1, INPP4A, INPP4B, INPP5A, INPP5B, INPP5D,
INPP5E, INPP5F, INPP5J, INPP5K, INPPL1, INS, INS-IGF2, INSC, INSIG1, INSIG1-DT, INSIG2, INSL3, INSL6, INSM1, INSM2, INSR, INSRR, INSYN1, INSYN2A, INTS1, INTS10, INTS11, INTS12, INTS13, INTS14,
INTS15, INTS2, INTS3, INTS4, INTS5, INTS6, INTS6-AS1, INTS6L-AS1, INTS6P1, INTS7, INTS8, INTS9, INTU, INVS, IP6K1, IP6K2, IPMK, IPO11, IPO13, IPO4, IPO5, IPO7, IPO8, IPO9, IPO9-AS1,
IPPK, IQANK1, IQCB1, IQCC, IQCE, IQCH, IQCH-AS1, IQCK, IQCN, IQGAP1, IQGAP2, IQGAP3, IQSEC1, IQSEC2, IQSEC3, IQSEC3P2, IQSEC3P3, IQUB, IRAG1, IRAG1-AS1, IRAK1, IRAK1BP1, IRAK2, IRAK3, IRAK4,
IREB2, IRF1, IRF2, IRF2-DT, IRF2BP1, IRF2BP2, IRF2BPL, IRF3, IRF4, IRF5, IRF6, IRF7, IRF8, IRF9, IRGM, IRGQ, IRS1, IRS2, IRS4, IRX3, IRX4, IRX4-DT, IRX5, IRX6, ISCA1,
ISCA2, ISCU, ISG15, ISG20, ISG20L2, ISL1, ISL1-DT, ISL2, ISLR2, ISM1, ISM2, ISOC1, ISOC2, IST1, ISY1, ISY1-RAB43, ISYNA1, ISYNA1P1, ITCH, ITFG1, ITFG2, ITFG2-AS1, ITGA11, ITGA2, ITGA2B,
ITGA3, ITGA4, ITGA5, ITGA6, ITGA7, ITGA9, ITGA9-AS1, ITGAE, ITGAV, ITGB1, ITGB1-DT, ITGB1BP1, ITGB2, ITGB3, ITGB3BP, ITGB4, ITGB5, ITGB6, ITGB7, ITGB8, ITGB8-AS1, ITGBL1, ITIH1, ITIH4, ITIH4-AS1,
ITIH5, ITIH6, ITK, ITLN1, ITM2A, ITM2B, ITM2C, ITPA, ITPK1, ITPKA, ITPKB, ITPKC, ITPR1, ITPR1-DT, ITPR2, ITPR3, ITPRID1, ITPRID2, ITPRIP, ITPRIPL1, ITPRIPL2, ITSN1, ITSN2, IVD, IVNS1ABP,
IZUMO1, IZUMO2, IZUMO4, JADE1, JADE2, JADE3, JAG1, JAG2, JAGN1, JAK1, JAK2, JAK3, JAKMIP1-DT, JAKMIP3, JAM2, JAM3, JARID2, JARID2-AS1, JAZF1, JCAD, JDP2, JHY, JKAMP, JMJD1C, JMJD1C-AS1,
JMJD4, JMJD4P1, JMJD6, JMJD7, JMJD7-PLA2G4B, JMJD8, JMY, JOSD1, JOSD2, JPH1, JPH3, JPH4, JPT1, JPT2, JPX, JRK, JRKL, JSRP1, JTB, JTB-DT, JUN, JUNB, JUND, JUP, KALRN,
KANK1, KANK2, KANK3, KANK4, KANSL1, KANSL1-AS1, KANSL1L, KANSL2, KANSL3, KANTR, KARS1, KARS1P2, KASH5, KAT14, KAT2A, KAT2B, KAT5, KAT6A, KAT6B, KAT7, KAT8, KATNA1, KATNAL1, KATNAL2, KATNB1,
KATNBL1, KATNIP, KAZALD1, KAZALD1-DT, KAZN, KBTBD11, KBTBD11-AS1, KBTBD11-OT1, KBTBD12, KBTBD13, KBTBD2, KBTBD3, KBTBD4, KBTBD6, KBTBD6-DT, KBTBD7, KBTBD8, KC6, KCMF1, KCNA1, KCNA2, KCNA3, KCNA4, KCNA6, KCNA6-AS1,
KCNAB1, KCNAB2, KCNAB3, KCNB1, KCNB2, KCNC1, KCNC2, KCNC3, KCNC4, KCNC4-DT, KCND1, KCND2, KCND3, KCNE3, KCNE5, KCNG1, KCNG2, KCNG3, KCNH1, KCNH2, KCNH3, KCNH4, KCNH5, KCNH6, KCNH7,
KCNH8, KCNIP1, KCNIP2, KCNIP2-AS1, KCNIP3, KCNIP4, KCNJ10, KCNJ11, KCNJ15, KCNJ2, KCNJ2-AS1, KCNJ3, KCNJ4, KCNJ5, KCNJ5-AS1, KCNJ6, KCNJ8, KCNJ9, KCNK1, KCNK10, KCNK12, KCNK13, KCNK15, KCNK16, KCNK17,
KCNK2, KCNK3, KCNK4, KCNK4-CATSPERZ, KCNK5, KCNK6, KCNK7, KCNK9, KCNMA1, KCNMB4, KCNN1, KCNN2, KCNN3, KCNN4, KCNQ1, KCNQ1-AS1, KCNQ1DN, KCNQ1OT1, KCNQ2, KCNQ3, KCNQ4, KCNQ5, KCNS1, KCNS2, KCNS3,
KCNT1, KCNT2, KCNV1, KCP, KCTD1, KCTD10, KCTD11, KCTD12, KCTD13, KCTD14, KCTD15, KCTD16, KCTD17, KCTD18, KCTD19, KCTD2, KCTD20, KCTD21, KCTD21-AS1, KCTD3, KCTD5, KCTD6, KCTD7, KCTD8, KCTD9,
KDELR1, KDELR2, KDELR3, KDF1, KDM1A, KDM1B, KDM2A, KDM2B, KDM3A, KDM3B, KDM4A, KDM4B, KDM4C, KDM4D, KDM5A, KDM5B, KDM5C, KDM6A, KDM6B, KDM7A, KDM7A-DT, KDM8, KDR, KDSR, KDSR-DT,
KEAP1, KF456478.1, KGD4, KHDC1, KHDC1-AS1, KHDC4, KHDRBS1, KHDRBS2, KHDRBS3, KHK, KHNYN, KHSRP, KHSRPP1, KIAA0040, KIAA0232, KIAA0319, KIAA0319L, KIAA0513, KIAA0586, KIAA0753, KIAA0825, KIAA0930, KIAA1143, KIAA1191, KIAA1191P2,
KIAA1210, KIAA1217, KIAA1328, KIAA1549, KIAA1586, KIAA1614, KIAA1671, KIAA1755, KIAA1958, KIAA2013, KICS2, KIDINS220, KIF11, KIF12, KIF13A, KIF13B, KIF14, KIF15, KIF16B, KIF17, KIF18A, KIF18B, KIF19, KIF1A, KIF1B,
KIF1C, KIF20B, KIF21A, KIF21B, KIF22, KIF23, KIF23-AS1, KIF25, KIF26A, KIF26B, KIF27, KIF2A, KIF2C, KIF3A, KIF3B, KIF3C, KIF4A, KIF4B, KIF5A, KIF5B, KIF6, KIF7, KIF9, KIFAP3, KIFBP,
KIFC1, KIFC2, KIFC3, KIN, KIR2DP1, KIR3DP1, KIRREL1, KIRREL2, KIRREL3, KIRREL3-AS3, KISS1R, KIT, KITLG, KIZ, KL, KLC1, KLC2, KLC3, KLC4, KLF10, KLF11, KLF13, KLF14, KLF15, KLF16,
KLF17, KLF2, KLF2-DT, KLF2P2, KLF2P4, KLF3, KLF4, KLF5, KLF6, KLF7, KLF8, KLHDC1, KLHDC10, KLHDC2, KLHDC3, KLHDC4, KLHDC7B, KLHDC8A, KLHDC8B, KLHDC9, KLHL11, KLHL12, KLHL13, KLHL14, KLHL17,
KLHL18, KLHL2, KLHL20, KLHL21, KLHL22, KLHL24, KLHL25, KLHL26, KLHL27, KLHL28, KLHL29, KLHL31, KLHL32, KLHL35, KLHL36, KLHL42, KLHL5, KLHL7, KLHL8, KLHL9, KLK1, KLK10, KLK11, KLK13, KLK15,
KLK2, KLK4, KLK6, KLK7, KLK8, KLLN, KLRD1, KLRG1, KLRG2, KMT2A, KMT2B, KMT2C, KMT2D, KMT2E, KMT5A, KMT5AP2, KMT5AP3, KMT5B, KMT5C, KNCN, KNOP1, KNSTRN, KNTC1, KPNA1, KPNA2,
KPNA4, KPNA5, KPNB1, KPNB1-DT, KPTN, KRABD1, KRABD2, KRABD3, KRABD4, KRAS, KRCC1, KREMEN1, KREMEN2, KRI1, KRIT1, KRT10, KRT10-AS1, KRT13, KRT15, KRT16P4, KRT17, KRT17P3, KRT18, KRT18P11, KRT18P12,
KRT18P14, KRT18P16, KRT18P23, KRT18P24, KRT18P25, KRT18P27, KRT18P31, KRT18P32, KRT18P34, KRT18P36, KRT18P38, KRT18P39, KRT18P4, KRT18P44, KRT18P52, KRT18P53, KRT18P55, KRT18P56, KRT18P58, KRT18P68, KRT18P7, KRT18P9, KRT19P2, KRT23, KRT31,
KRT32, KRT36, KRT42P, KRT5, KRT7, KRT72, KRT73-AS1, KRT78, KRT79, KRT8, KRT80, KRT81, KRT86, KRT89P, KRT8P11, KRT8P12, KRT8P15, KRT8P35, KRT8P36, KRT8P44, KRT8P45, KRT9, KRTAP10-1, KRTAP10-12, KRTAP10-5,
KRTAP10-6, KRTAP12-3, KRTAP17-1, KRTAP4-9, KRTAP5-1, KRTAP5-11, KRTAP5-2, KRTAP5-5, KRTAP5-AS1, KRTCAP2, KRTCAP3, KRTDAP, KSR1, KSR2, KTN1, KTN1-AS1, KXD1, KY, KYAT1, KYAT3, L1CAM, L2HGDH, L3HYPDH, L3MBTL1, L3MBTL2,
L3MBTL3, L3MBTL4, LACC1, LACTB, LACTB2, LACTB2-AS1, LAD1, LAGE3, LAMA1, LAMA2, LAMA3, LAMA5, LAMA5-AS1, LAMB1, LAMB2, LAMB3, LAMC1, LAMC2, LAMC3, LAMP1, LAMP3, LAMP5-AS1, LAMTOR1, LAMTOR2, LAMTOR3,
LAMTOR4, LAMTOR5, LAMTOR5-AS1, LANCL2, LANCL3, LAP3, LAPTM4A, LAPTM4B, LAPTM5, LARGE1, LARGE1-AS1, LARGE2, LARP1, LARP1B, LARP4, LARP4B, LARP4B-DT, LARP6, LARP7, LARS2, LASP1, LAT, LAT2, LATS1, LATS2,
LAYN, LBH, LBHD1, LBHD2, LBR, LBX1, LBX1-AS1, LBX2, LBX2-AS1, LCA5, LCA5L, LCAT, LCDR, LCE3A, LCIIAR, LCK, LCLAT1, LCMT1, LCMT1-AS1, LCN10, LCN12, LCN15, LCN2, LCN6, LCN8,
LCOR, LCORL, LCP1, LDAF1, LDAH, LDB1, LDB3, LDHA, LDHAL6A, LDHAL6B, LDHB, LDHC, LDLR, LDLRAD1, LDLRAD3, LDLRAD4, LDLRAD4-AS3, LDLRAP1, LDOC1, LEF1, LEF1-AS1, LEFTY1, LEFTY2, LEKR1, LEMD1,
LEMD1-DT, LEMD2, LEMD3, LENG8, LENG8-AS1, LENG9, LEP, LEPR, LEPROT, LEPROTL1, LETM1, LETM2, LETMD1, LETR1, LFNG, LGALS1, LGALS2, LGALS3, LGALS3BP, LGALS4, LGALS8, LGALS9, LGALS9C, LGALSL, LGI2,
LGI3, LGI4, LGMN, LGR4, LGR4-AS1, LGR5, LGR6, LHB, LHCGR, LHFPL1, LHFPL2, LHFPL3, LHFPL4, LHFPL5, LHFPL6, LHPP, LHX1, LHX1-DT, LHX2, LHX2-AS1, LHX3, LHX4, LHX5, LHX6, LHX9,
LIAS, LIAT1, LIF-AS1, LIF-AS2, LIFR, LIFR-AS1, LIG1, LIG3, LIG4, LILRB1, LILRB3, LILRB4, LIMA1, LIMCH1, LIMD1, LIMD2, LIME1, LIMK1, LIMK2, LIMS1, LIMS2, LIN28B, LIN28B-AS1, LIN37, LIN52,
LIN54, LIN7A, LIN7B, LIN7C, LIN9, LINC-PINT, LINC00173, LINC00189, LINC00200, LINC00221, LINC00237, LINC00240, LINC00244, LINC00261, LINC00301, LINC00324, LINC00327, LINC00334, LINC00336, LINC00351, LINC00354, LINC00385, LINC00454, LINC00460, LINC00466,
LINC00467, LINC00469, LINC00471, LINC00472, LINC00473, LINC00479, LINC00487, LINC00506, LINC00554, LINC00567, LINC00574, LINC00602, LINC00605, LINC00606, LINC00612, LINC00620, LINC00629, LINC00642, LINC00652, LINC00658, LINC00659, LINC00662, LINC00664, LINC00665, LINC00667,
LINC00668, LINC00680, LINC00682, LINC00689, LINC00839, LINC00847, LINC00857, LINC00863, LINC00879, LINC00881, LINC00885, LINC00886, LINC00898, LINC00904, LINC00910, LINC00926, LINC00933, LINC00937, LINC00939, LINC00940, LINC00941, LINC00942, LINC00943, LINC00945, LINC00954,
LINC01003, LINC01015, LINC01016, LINC01018, LINC01022, LINC01044, LINC01056, LINC01089, LINC01101, LINC01104, LINC01115, LINC01116, LINC01117, LINC01124, LINC01126, LINC01128, LINC01132, LINC01134, LINC01140, LINC01143, LINC01144, LINC01145, LINC01148, LINC01149, LINC01159,
LINC01168, LINC01191, LINC01194, LINC01198, LINC01201, LINC01210, LINC01227, LINC01229, LINC01231, LINC01233, LINC01252, LINC01254, LINC01260, LINC01266, LINC01270, LINC01271, LINC01273, LINC01285, LINC01300, LINC01315, LINC01336, LINC01342, LINC01347, LINC01353, LINC01354,
LINC01356, LINC01359, LINC01381, LINC01391, LINC01395, LINC01398, LINC01409, LINC01410, LINC01414, LINC01419, LINC01431, LINC01451, LINC01460, LINC01465, LINC01467, LINC01494, LINC01502, LINC01503, LINC01511, LINC01535, LINC01547, LINC01550, LINC01551, LINC01554, LINC01558,
LINC01565, LINC01567, LINC01569, LINC01572, LINC01582, LINC01586, LINC01600, LINC01605, LINC01606, LINC01607, LINC01635, LINC01639, LINC01647, LINC01664, LINC01667, LINC01679, LINC01686, LINC01692, LINC01694, LINC01703, LINC01738, LINC01750, LINC01757, LINC01775, LINC01778,
LINC01779, LINC01780, LINC01783, LINC01785, LINC01809, LINC01815, LINC01816, LINC01818, LINC01819, LINC01833, LINC01843, LINC01844, LINC01852, LINC01864, LINC01872, LINC01902, LINC01925, LINC01947, LINC01956, LINC01962, LINC01970, LINC01973, LINC01978, LINC01979, LINC01990,
LINC01993, LINC02016, LINC02018, LINC02028, LINC02029, LINC02043, LINC02055, LINC02069, LINC02074, LINC02106, LINC02124, LINC02125, LINC02130, LINC02140, LINC02142, LINC02166, LINC02175, LINC02179, LINC02181, LINC02193, LINC02202, LINC02204, LINC02210, LINC02212, LINC02226,
LINC02236, LINC02251, LINC02268, LINC02280, LINC02282, LINC02307, LINC02317, LINC02321, LINC02323, LINC02352, LINC02356, LINC02361, LINC02377, LINC02396, LINC02418, LINC02432, LINC02444, LINC02453, LINC02470, LINC02482, LINC02504, LINC02506, LINC02572, LINC02583, LINC02593,
LINC02594, LINC02609, LINC02610, LINC02614, LINC02633, LINC02641, LINC02671, LINC02674, LINC02684, LINC02693, LINC02709, LINC02722, LINC02724, LINC02729, LINC02730, LINC02731, LINC02739, LINC02746, LINC02747, LINC02753, LINC02761, LINC02762, LINC02766, LINC02774, LINC02777,
LINC02798, LINC02818, LINC02845, LINC02846, LINC02848, LINC02851, LINC02863, LINC02870, LINC02872, LINC02873, LINC02875, LINC02882, LINC02891, LINC02897, LINC02898, LINC02899, LINC02901, LINC02907, LINC02914, LINC02931, LINC02936, LINC02963, LINC02965, LINC02980, LINC02981,
LINC02982, LINC02985, LINC02987, LINC02991, LINC03008, LINC03009, LINC03011, LINC03014, LINC03015, LINC03025, LINC03034, LINC03040, LINC03052, LINC03053, LINC03057, LINC03062, LINC03064, LINC03100, LINC03126, LINC03143, LINC03146, LINC03227, LINC03234, LINC03235, LINGO1,
LINS1, LIPA, LIPC, LIPE, LIPG, LIPH, LIPT1, LIPT2, LIPT2-AS1, LITAF, LITATS1, LIX1L, LLGL1, LLGL2, LMAN1, LMAN1L, LMAN2, LMBR1, LMBR1L, LMBRD1, LMBRD2, LMCD1, LMF1, LMF1-AS1, LMF2,
LMLN, LMNA, LMNB1, LMNB1-DT, LMNB2, LMNTD2, LMNTD2-AS1, LMO1, LMO2, LMO4, LMO7, LMO7-AS1, LMOD1, LMTK1, LMTK2, LMTK3, LMX1A, LMX1B, LMX1B-DT, LNC-LBCS, LNCATV, LNCOC1, LNCTAM34A, LNP1, LNPEP,
LNPK, LNX2, LOC100128093, LOC100128833, LOC100129276, LOC100129422, LOC100129434, LOC100129616, LOC100130548, LOC100130612, LOC100133252, LOC100287243, LOC100287290, LOC100287808, LOC100288073, LOC100288123, LOC100288172, LOC100288637, LOC100289206, LOC100289230, LOC100419572, LOC100419928, LOC100419977, LOC100420423, LOC100420658,
LOC100420683, LOC100421257, LOC100421330, LOC100421658, LOC100422300, LOC100422398, LOC100422399, LOC100422497, LOC100422513, LOC100505942, LOC100506235, LOC100506271, LOC100507053, LOC100507384, LOC100533653, LOC100533679, LOC100533852, LOC100652758, LOC100996437, LOC100996660, LOC100996696, LOC101060042, LOC101926907, LOC101927344, LOC101927495,
LOC101927572, LOC101927605, LOC101927608, LOC101927609, LOC101927687, LOC101927702, LOC101927708, LOC101927769, LOC101927793, LOC101927822, LOC101927993, LOC101928053, LOC101928087, LOC101928188, LOC101928266, LOC101928295, LOC101928335, LOC101928380, LOC101928401, LOC101928450, LOC101928499, LOC101928532, LOC101928782, LOC101928796, LOC101928965,
LOC101929073, LOC101929269, LOC101929270, LOC101929305, LOC101929408, LOC101929494, LOC101929536, LOC101929538, LOC101929566, LOC101929609, LOC101929657, LOC101929998, LOC101930028, LOC101930276, LOC102546299, LOC102723324, LOC102723566, LOC102724087, LOC102724135, LOC102724159, LOC102724178, LOC105274304, LOC105369147, LOC105369167, LOC105369329,
LOC105369728, LOC105369885, LOC105370103, LOC105370455, LOC105370532, LOC105370645, LOC105370670, LOC105370792, LOC105370802, LOC105370921, LOC105370941, LOC105370947, LOC105370969, LOC105371022, LOC105371062, LOC105371083, LOC105371200, LOC105371240, LOC105371430, LOC105371559, LOC105371762, LOC105371824, LOC105371899, LOC105372068, LOC105372155,
LOC105372165, LOC105372253, LOC105372295, LOC105372430, LOC105372435, LOC105372441, LOC105372480, LOC105372558, LOC105372705, LOC105372710, LOC105372969, LOC105373346, LOC105373352, LOC105373974, LOC105374088, LOC105374328, LOC105374655, LOC105374796, LOC105374971, LOC105375303, LOC105375589, LOC105375610, LOC105375614, LOC105376060, LOC105376944,
LOC105377155, LOC105377203, LOC105377603, LOC105377730, LOC105378933, LOC107984010, LOC107984643, LOC107984851, LOC107984918, LOC107984948, LOC107985020, LOC107985101, LOC107985532, LOC107985789, LOC107986277, LOC107986337, LOC107987282, LOC110467521, LOC110467523, LOC112268270, LOC112268411, LOC115308161, LOC122526780, LOC124900188, LOC124900193,
LOC124900217, LOC124900270, LOC124900275, LOC124900277, LOC124900316, LOC124900339, LOC124900370, LOC124900372, LOC124900375, LOC124900379, LOC124900396, LOC124900399, LOC124900430, LOC124900457, LOC124900521, LOC124900637, LOC124901355, LOC124901405, LOC124901409, LOC124901582, LOC124901619, LOC124902013, LOC124902108, LOC124902280, LOC124902453,
LOC124902596, LOC124902723, LOC124902727, LOC124902769, LOC124902940, LOC124903031, LOC124903398, LOC124903523, LOC124903567, LOC124903574, LOC124903619, LOC124903629, LOC124903667, LOC124903670, LOC124903750, LOC124903852, LOC124903931, LOC124904039, LOC124904048, LOC124904072, LOC124904411, LOC124904434, LOC124904522, LOC124904535, LOC124904544,
LOC124904582, LOC124904640, LOC124904642, LOC124904695, LOC124904701, LOC124904710, LOC124904795, LOC124904806, LOC124904890, LOC124904917, LOC124905068, LOC124905069, LOC124905092, LOC124905119, LOC124905134, LOC124905176, LOC124905258, LOC124905349, LOC124906209, LOC124906712, LOC124906892, LOC124907725, LOC124907880, LOC124907890, LOC124908064
